# ZNF20 (zinc finger protein 20)

Organism: Homo sapiens
Source: ChEA3 tissue library, prostate
Content: genes co-expressed with the factor in samples of this tissue

Co-expressed genes (300):
KCTD19, DDX25, CMB9-22P13.1, SLC7A9, RPGRIP1, CCNB3P1, AIPL1, CTC-479C5.12, B3GNT4, AC111200.2, FUT2BP, MGC2752, SPDYE7P, RP11-820K3.2, BRICD5, SUN3, MTND4P30, MTCO1P25, GBP1P1, RP11-315D16.2, ZNF257, DYDC1, RP1-296G17.3, RP11-734E19.1, NR1I3,
CHST5, AL354828.1, CSTL1, STOML1, PTGDR2, RMND5B, CYP2B6, DPP6, RPL21P122, SHC1P2, PHKG1, RP11-345J4.5, SLA2, FAM221B, RPL23AP57, RP11-804M7.1, RP11-130L8.3, DEGS2, SRPK2P1, AC008686.1, CRLF2, RP11-354K4.1, ZNF791, MESD, AC129778.2,
PSMD10P2, POLD4, RP11-480O10.2, DNAJC17, POLR1G, DGCR6, GUSBP5, RP11-10G12.2, GS1-309P15.4, COA8, TERB1, RPL12P12, RP11-290O12.1, NPM1P4, CCL15, RPL13AP6, RPL5P9, RAD9A, ITFG2, PPP1R27, RP11-24B13.2, RP11-23E10.4, CCDC74BP1, RP11-90O23.1, RP4-785G19.2,
SLC25A48, YWHAEP1, SH2D7, FOXH1, ST13P15, RPL23AP38, RP11-692M12.5, SIX3, ZNF788P, RPL12P27, HMGB1P1, RSPH9, RP11-15G8.1, RP11-36C20.1, TBCAP3, QTGAL, P2RY11, RP11-48B14.1, ZNF90, LL0XNC01-131B10.2, SHCBP1L, HOATZ, DND1, PURA, GPATCH1,
LRTOMT, ODAPH, PTGIR, RP11-542C16.2, DGAT1, ST13P2, DHRS7B, AC009950.1, BRD7P2, METRN, RP11-434D2.9, KLLN, GP1BB, RP11-34P1.1, SNRNP35, NQO2, RPL5P24, TEKT3, ARL14EP, FUZ, RP11-29H23.5, EMILIN3, THOC2, RPL12P42, FAM133DP,
RPS8P10, NPB, PPM1N, RP11-983G14.3, RP5-928E24.4, DNASE2, ANKRD19P, RSU1P2, KRTAP5-4, ARHGAP19-SLIT1, TMEM239, RP11-93O17.2, GABBR2, EIF5AL1, AC004953.1, GPR85, GINS2, SLC60A2P1, SYT14, CENATAC, ZNF90P3, MYL10, FAAP24, RP13-130D24.1, PIGM,
CTC-484M2.1, RP11-356M20.2, AMD1P4, GGTA2P, LYPD4, CEP104, C5orf63, ZNF766, DLEC1, PPP1R14D, BCL7A, SLC13A1, SMDT1, TTC36, CTU1, RPL5P12, FOXP3, RNASEK-C17orf49, SLC39A4, HMGB1P5, SWSAP1, YBX1P1, TYW2, RP11-44D5.1, RPSAP75,
HMGN1P37, RP11-113I24.1, AC012454.4, OR8B6P, CABP7, CHIAP2, DBIL5P, SYT5, RPL12P13, HMGN1P38, TRAPPC5, MMAB, TM7SF2, CWF19L2, AC091492.2, PSPN, SLC28A2, ZNF273, KRT42P, ARID3A, DNAAF1, RP11-444E17.6, ANKRD16, AC013474.4, PIPSL,
NAP1L6P, CCDC34, MMP24, RP11-1016B18.1, FRG1FP, MIEN1, ZNF567, RPF2, OR7E14P, PHACTR1, RP11-3B12.4, GRK4, CTC-454I21.3, HMGN1P14, NSRP1, PCDHB1, TMEM223, ZG16, ZNF526, TIMM50, RPS11P6, RP11-691N7.6, RP11-234N17.1, GOLGA6L5P, CTC-260F20.3,
RP11-43P5.1, CTD-2192J16.22, SUPT4H1, AC005752.10, AD000671.6, RXFP1, SPATA31A7, TMEM41A, GAGE1, LIN7B, ZNF414, RPL23AP31, PRMT7, TRIML2, MTHFD2P1, CIMIP2A, NEK5, ABHD1, COG7, PRR23C, CCDC62, TTLL2, SLC5A2, GVQW1, CD72,
KNOP1, SLC6A4, C17orf67, EIF2S2P2, RRP8, TMEM145, DALRD3, MOV10L1, ST13P3, ZNF570, LSMEM2, DNAAF4, ARID4B, TRUB2, JMJD8, RP11-701I24.1, PRRG3, SLC49A3, CTD-2090I13.3, CCDC174, MNS1, MIXL1, BAIAP3, TBXA2R, WDR55,
ZNF385C, RP11-578F21.4, PLEKHA3, FGF22, LYPD5, GBA1LP, BNIP3P1, HS3ST1, BCAS4, CRPPA, ZNF674, GALNT9, RPL13AP3, RP11-54D18.4, ANAPC7, FAM124A, FIMP1, STAG3L2, POLR3K, P2RX3, ZNF556, FRG1CP, POU6F2, FAM227B, MTND2P12
